Organism: Xenopus tropicalis
Source: Gene Ontology annotations
Aspect: biological process
Evidence codes: IBA biological aspect of ancestor; ISS sequence or structural similarity

Genes annotated directly (2):
- bcl2l12 (BCL2-like 12 (proline rich)): involved in, IBA
- triap1 (TP53 regulated inhibitor of apoptosis 1): acts upstream of or within, ISS

GO term: negative regulation of intrinsic apoptotic signaling pathway in response to DNA damage by p53 class mediator
Any process that stops, prevents or reduces the frequency, rate or extent of intrinsic apoptotic signaling pathway in response to DNA damage by p53 class mediator.
Identifier: GO:1902166
Synonyms: down regulation of intrinsic apoptotic signaling pathway in response to DNA damage by p53 class mediator; down-regulation of intrinsic apoptotic signaling pathway in response to DNA damage by p53 class mediator; downregulation of intrinsic apoptotic signaling pathway in response to DNA damage by p53 class mediator
Parent terms: is a regulation of intrinsic apoptotic signaling pathway in response to DNA damage by p53 class mediator; is a negative regulation of intrinsic apoptotic signaling pathway in response to DNA damage; is a negative regulation of intrinsic apoptotic signaling pathway by p53 class mediator
Regulates: negatively regulates intrinsic apoptotic signaling pathway in response to DNA damage by p53 class mediator
